Steatoda grossa: curated Gene Ontology annotations
Source: UniProt-GOA
Evidence codes: ISS sequence or structural similarity

extracellular region (cellular component, GO:0005576)
- V9QFG9 (Alpha-latrotoxin associated low molecular weight protein SGV150-311): located in, ISS
- L7X8P2 (Alpha-latrotoxin-Sg1a): located in, ISS
- V9QFH8 (Alpha-latrotoxin associated low molecular weight protein 2): located in, ISS
- V9QER4 (Alpha-latrotoxin associated low molecular weight protein SGV242-280): located in, ISS
